# snoRNA binding (GO:0030515)

Organism: Caenorhabditis elegans
Source: WormEnrichr library Coexpression Predicted GO Molecular Function 2018
Set type: genes predicted for the term from their co-expression with genes already linked to it

Genes (185):
elpc-4, C34E10.10, Y61A9LA.10, emb-30, cpsf-1, ego-1, rpoa-49, cul-4, Y41C4A.9, tag-151, gmps-1, atl-1, dhc-1, B0024.11, rrf-3, gcn-2, thoc-2, F55F8.3, vps-51, K12H4.3, clk-2, smgl-2, ced-4, ate-1, H06I04.3,
eif-2Bepsilon, iars-1, pole-1, ZK1127.4, tbck-1, snr-1, gfm-1, helq-1, tgs-1, nsun-5, Y54E10A.10, B0228.7, atgp-2, let-363, drh-3, osm-3, cyk-3, fars-3, klp-12, rpoa-1, lpd-6, msh-5, cdc-48.3, exos-9, rpac-40,
jmjd-1.2, egl-45, tif-1A, inx-2, wrn-1, Y48C3A.20, F52C6.3, trr-1, mog-7, polq-1, mafr-1, rpom-1, nol-9, Y52B11A.10, dpy-27, gly-14, F55A11.4, rad-50, apc-1, nst-1, dpt-1, taf-2, dcr-1, ife-2, rde-1,
phka-1, rpoa-2, let-716, mtk-1, gna-1, iars-2, W09C3.4, nobh-1, C47G2.3, emg-1, met-2, lars-1, snr-3, parg-1, F52C12.6, rbm-28, scc-3, eif-3.G, parn-1, mrpl-13, pro-2, him-1, snu-13, mtcu-2, sftb-1,
rpc-1, K04C2.2, mtm-1, fzo-1, nath-10, toe-1, cps-6, rpc-25, nsun-2, rbd-1, nol-6, lars-2, bmk-1, msh-6, dog-1, pik-1, dnc-1, csn-5, gop-1, ife-5, rpb-2, Y53C12B.1, dkc-1, riok-2, rbr-2,
Y105E8A.20, fnci-1, F46F11.1, smg-1, nsun-1, dis-3, fcd-2, scc-1, rha-1, E02H1.1, elpc-3, rcq-5, ubr-4, C53A5.17, vps-34, rars-1, apc-17, pot-1, pars-2, elpc-1, ocrl-1, mut-7, rtel-1, gex-4, tag-124,
byn-1, Y54E10A.11, rgr-1, cdk-11.1, ythc-2, jmjc-1, exos-7, ZK1127.5, rha-2, acl-11, eif-3.B, znfx-1, mac-1, atm-1, alkb-8, Y67H2A.7, prde-1, oxy-4, ubc-19, ipla-3, mtr-4, cya-2, figl-1, teg-4, C06E1.9,
aars-1, nfi-1, ddb-1, let-418, vars-1, K02F3.12, cua-1, nap-1, cpsf-3, pola-1
